Organism: Homo sapiens
Source: Harmonizome dataset GO Biological Process Annotations 2015
Set type: biological process

Genes (12):
- EPB42 (erythrocyte membrane protein band 4.2)
- ADD1 (adducin 1)
- HIF1A (hypoxia inducible factor 1 subunit alpha)
- EPO (erythropoietin)
- HPX (hemopexin)
- CAT (catalase)
- INHBA (inhibin subunit beta A)
- ALAS2 (5'-aminolevulinate synthase 2)
- TET2 (tet methylcytosine dioxygenase 2)
- AHSP (alpha hemoglobin stabilizing protein)
- SNX3 (sorting nexin 3)
- INHA (inhibin subunit alpha)

Gene set: hemoglobin metabolic process
The chemical reactions and pathways involving hemoglobin, including its uptake and utilization. (Gene Ontology, GO_0020027)
Link: http://amigo.geneontology.org/amigo/term/GO:0020027
